Organism: Mus musculus (genes given as human orthologs)
Source: Harmonizome dataset MPO Gene-Phenotype Associations
Set type: phenotype
Association: gene-phenotype associations from phenotyping studies of knockout mice
Measurement: association by various assays depending on phenotype

Genes (375):
ACACB, ADAMTS1, ADCY3, ADIPOQ, ADIPOR1, ADIPOR2, ADRA1B, ADRB3, ADRM1, AEBP1, AGL, AGPAT2, AGRP, AGT, AHCYL1, AHNAK, AKAP9, AKT1, ALG13, ALMS1, ALPL, AMACR, AMER1, ANGPTL2, ANGPTL4,
ANGPTL6, APOE, AR, ARHGEF4, ARID5B, ARPC2, ARRDC3, ARSB, ASIP, ASPA, ATN1, ATRN, B9D1, BAZ1B, BBS1, BBS4, BBS5, BCAT2, BCKDK, BGLAP, BMAL1, BRD2, BRS3, BSCL2, BSX,
BUB1B, C3, CAMKK2, CARTPT, CAV1, CAVIN3, CBL, CBX6, CCDC80, CCL13, CCL25, CD14, CD200, CD36, CDH23, CEACAM1, CEBPB, CELSR1, CEP19, CERS6, CHAD, CHD7, CHRNA9, CIDEB, CIDEC,
CISD2, CLOCK, CLPS, CLTRN, CNR1, COL1A1, COL2A1, COL4A5, CPE, CREB3L1, CREBBP, CRH, CRHR2, CRTC3, CSF2, CTF1, CUL7, CUX1, CYB5R4, CYP11B2, CYP19A1, CYP20A1, DBN1, DDI2, DDIT3,
DDR2, DGAT1, DKC1, DLG2, DLG4, DLL1, DMXL2, DNAJC3, DNASE1L2, DOK1, DPT, DRD3, DSG1, DSG3, DUOX2, DUSP1, DUSP3, E2F1, EFEMP1, EIF2B5, EIF4EBP1, EIF4H, EIF6, ELMOD1, ERCC2,
ERP44, ESR1, ESR2, ESRRA, ESYT3, FBXO11, FECH, FFAR4, FGF10, FGF21, FOXO1, FTO, GAMT, GATM, GCGR, GDF15, GHR, GHRHR, GHSR, GLP1R, GNAS, GPAM, GPM6A, GPR12, GPR21,
GPR22, GPR26, GPR37, GPR39, GPR50, GRIN2D, GRM5, GRM8, GSK3A, GTF2IRD1, GUCY2C, HADH, HEXB, HMGA2, HRH1, HRH3, HTR2C, HTR6, HTRA2, IDUA, IL18, IL1R1, INSR, IRS1, IRS2,
KAT6B, KCNJ12, KIAA1549L, KLF15, KLF3, KMT2B, KMT2E, KMT5B, KPTN, KSR2, LCLAT1, LDLR, LEP, LEPR, LEPROT, LGALS12, LGI1, LIN28A, LMNA, LPAR1, LRIG1, LRRN3, LTBP1, MAPK8, MARK2,
MARK3, MARK4, MBOAT4, MC2R, MC3R, MC4R, MCHR1, MCM2, MECOM, MFSD2A, MIR378A, MMP14, MOGAT2, MPI, MRAP2, MSTN, MTA1, MTARC2, MTOR, MYBPC3, MYO6, MYO7A, MYSM1, NCOA3, NCOR1,
NCOR2, NEB, NEIL1, NHLH2, NMUR2, NOX3, NPTN, NPY1R, NPY5R, NPY6RP, NR1H4, NR2C2, NR2E1, NSUN2, NTS, NXN, OPA1, OPA3, OPRM1, OSTM1, P2RX6, PAM, PCK1, PCNA, PDE3B,
PEDS1, PFN1, PGF, PHEX, PHF2, PHIP, PIK3C2A, PIP4K2B, PITX3, PKNOX1, PLAU, PLIN1, PLIN2, PNLIP, PNRC2, POLG, POMC, PPARD, PPARG, PPARGC1A, PPM1L, PPP1R3A, PRDM4, PREP, PRKAB2,
PRKAR2B, PRKCE, PRLHR, PROX1, PSIP1, PTHLH, PTPN1, PTPN2, PYY, RAB6B, RAD23B, RAPGEF3, RASGRF1, RBL1, RDH16, RETREG3, RGN, RGS4, RGS5, RLN3, RNF10, ROCK1, ROR2, RPGRIP1L, RRAS2,
RRM2B, RUNX3, RYR1, SAMD4A, SAT1, SCD, SCP2, SDC3, SEC61A1, SERTAD2, SFRP1, SFRP2, SIM1, SIRT3, SIRT6, SLC12A2, SLC13A5, SLC16A1, SLC20A2, SLC25A21, SLC25A25, SLC25A30, SLC2A4, SLC30A7, SLC38A10,
SLC3A1, SLC5A2, SLC6A19, SMCO2, SNAP47, SNRPN, SOCS3, SOD2, SOX8, SPART, SPTB, SRA1, STAG1, STARD13, STAT5B, SYT1, TBC1D1, TCF7L2, TERF2IP, TGFB1, TGFBR2, THRA, TLR4, TLR5, TMUB1,
TNF, TNIK, TOM1L2, TPGS1, TRIB1, TRPC3, TSN, TTLL4, TUB, TWIST2, UBB, UBE3B, UBR1, UMOD, UNC79, USH1C, USP38, VGF, VIPR2, WHRN, XDH, XPNPEP1, XYLB, ZEB1, ZFAND5

Set: abnormal body fat mass
aberrant fat-containing physical bulk or volume of the body (Mammalian Phenotype Ontology, MP_0012320)
Link: http://www.informatics.jax.org/searches/Phat.cgi?id=MP:0012320
